Organism: Homo sapiens
Source: ChEA3 tissue library, ovary
Content: genes co-expressed with the factor in samples of this tissue

Co-expressed genes (300):
NDUFA1, PDCL2P2, NPC2, OR7E87P, FAM166AP4, CIAPIN1P, C6orf62, CTD-2206G10.2, YPEL5, RP3-431P23.2, AC092569.2, RP11-536C10.17, RP4-620F22.3, GABPB1, RPS26P49, AMD1P1, OR7E102P, C2orf66, SMIM22, C2orf76, ZNF649, RP5-874C20.6, RWDD3, TMEM139, ACVR2A,
DPY30, RP3-395C13.1, RP5-874C20.7, SCP2, DAZAP2, ING3, ZNF350, TMEM59, HIGD2A, ZNF880, SPCS2, LMBRD1, OCIAD2, COX6A1, TMEM167B, COX7A2L, LTB, RP11-793H4.1, TMBIM4, TMEM35B, B2M, KLK6, PEX11B, TMEM60, ZNF195,
PPCS, TOB1, EAPP, IRF9, RP11-676B18.2, MRPL48, SEC22B, ZNF701, TUBB8P10, ARV1, DOK5, CXADR, RP11-115N12.1, KLK13, NXT2, STYXL1, ARID5B, WTAP, IFITM2, KLK10, PNKD, RAMAC, SRSF6, ZNF468, PSENEN,
DHRS3, MEAF6, GS1-388B5.2, ZNF204P, TMEM267, IAH1, COX16, FOLR1, SLC35F6, HERPUD1, RBM48, SUMO1, TMEM230, COQ10B, KIAA0040, MYNN, CWC15, EDN1, ZNF140, PPP1R14C, TSPYL1, RAP2B, PSMB8, STMP1, CNOT9,
UFM1, TMEM216, IFITM3, KLF10, IQCK, NDUFA3P4, NAA20, NDUFA5, FAM76A, C1GALT1C1, UBE2B, VAMP8, MAGEH1, NMI, PSMC1P5, DNAJC19, SGPL1, ATP6AP2, EFNA1, PPP2R5C, MEA1, TMEM179B, MPC1, MTIF3, PSME1,
DEFB126, ZNF271P, SEM1, PAN3, BROX, MTPAP, AP003419.11, COMMD3, LAMP2, SLX4IP, SLC35A1, PPP1CB, C14orf119, FBXO3, MOB4, IFITM1, CTD-3074O7.7, COX6C, MRPL47, ABITRAM, BANF1, MTERF1, MRPS21, OSCP1, ATPSCKMT,
ELOCP21, CDC42, TMT1B, USP2, NUDT19, PLSCR1, BCL10, GNL2, HLA-DMA, ZNF600, BAG5, SLPI, CYSTM1, ENPP5, KRCC1, CASP1, PHACTR1, TSPAN6, HOXD8, PARD6B, DAD1, SOX4, PAPSS1, PYURF, TMEM50B,
MICOS10, DUSP10, SDHD, FAAH2, AP000304.12, DERL2, DCST2, NUMB, SFT2D1, RP11-320P11.1, GPBP1L1, H3-3A, ZNF610, C5orf22, SKP1, OSER1, UQCR10, MT-ATP8, RPS6P12, CCL2, MED4, TMBIM6, TSPAN1, RBM8A, CDR2L,
PSMA6, LAMTOR3, COMMD6, ATP5ME, FTL, SYNJ2BP, TM4SF1, HCST, KMT5B, NCK1, LYSET, YTHDF2, RBM7, ATRAID, SERF2, CUTA, CARD16, CLDN22, OSTC, PSME2, CLIC5, RP11-488L18.6, CDK2AP1, NDUFB2P1, POLD2P1,
MPZL3, GLUL, HIKESHI, CACUL1, TMEM14A, RWDD2B, TAF12, AP5M1, RP4-713B5.2, ARL6IP5, KRTCAP2, MT-CYB, FTLP4, S100A11, OST4, CGRRF1, LSM5, CRIPT, HMGN3, WASHC3, ATP5MJ, LAPTM4A, PMAIP1, IL13RA1, CREB3L4,
KLK8, UBA3, ZNF165, VPS29, SCNM1, TXNL1, FGF10, SHTN1, RBX1, KBTBD3, RP13-33H18.1, NAMPTP1, C11orf52, TPD52L1, TMBIM1, RP11-302F12.1, SAP18, UBC, EFNA5, ATP6V1G1, ATP6V0E1, GABARAPL2, CTD-2503O16.1, CH17-472G23.2, MORN2,
RPL34, IFNGR1, ZNF706, LAMTOR5, UCP2, NME5, SMIM30, FOLR3, RPL39P36, HNRNPH2, ERCC5, DYNLT1, S100A5, PLPP5, ILF2, RRAGB, ERG28, STXBP3, RP4-592A1.4, CBLC, TMEM258, SGMS2, IKZF5, S100A13, TMSB4X

Transcription factor: ZSCAN31 (zinc finger and SCAN domain containing 31)
